# ZNF585B (zinc finger protein 585B)

Organism: Homo sapiens
Source: ChEA3 tissue library, upper GI
Content: genes co-expressed with the factor in samples of this tissue

Co-expressed genes (300):
HLA-V, NUPR1, BTBD19, KCNJ6, GABRA2, HLA-F, BORCS8, PIPSL, FLRT2, MROH7, RP11-814E24.1, OR7A17, PPIAL4G, SBK1, AC073065.3, OR7E162P, CARD10, CD300E, FBXL2, IRAK1BP1, POU2AF1, AC019109.1, PGPEP1, FAM120C, KANK3,
P4HA2, HOXB13, AC013439.4, SLC35G1, TREML2, SNX27, NIPSNAP1, KRABD5, KCNJ5, PLA2G7, SLC12A5, TMEM176A, OR7E59P, RNF182, ADGRF2P, GRM2, RNF125, FASLG, GABRA4, GAD2, TMCO5B, FAM9A, CCDC13, PLCXD3, TARM1,
SIM1, NDUFB5P1, RP11-12A20.7, CTC-281F24.3, KCNK6, PCSK7, MT-ATP8, TRIM71, RP11-128B16.5, NDP, MTATP6P1, EFCAB12, ATP5MGL, PLCXD2, NOTCH2P1, FOXI2, KRTAP4-16, ST6GAL2, MT-ATP6, TNRC18P3, RPH3A, GRPEL2, NPM1P21, MT-ND2, EN2,
HMGB3P20, LIN28A, TRPM8, NKX2-1, LST1, MARCKSL1P2, FAM167A, LOXHD1, TEX26, TIGIT, MT-ND1, SEC14L4, CIBAR2, NHLH1, CACNG2, CIMAP3, RSPO1, MTND5P10, RAC1P1, TPT1P1, STX2, TUBG1P, RBMY2FP, RP1-97D16.1, RPL13AP5,
ADAM18, MT-ND6, RP11-416H1.1, LHFPL3, OPRM1, GSTA5, RPL17-C18orf32, DCDC2B, TSGA10, RCVRN, TMIE, RP11-65B23.3, SAMD12, RP11-290L7.5, AC139103.1, SNRPD1, RP11-603B24.1, PCYT1B, RP11-136C24.3, THSD7B, GLRA3, GOLGA2P11, ZSWIM5P1, OR5AR1, SSC4D,
GAPDHP2, GOLGA6L7, OR8B9P, DLGAP3, NEUROG1, RP11-72M10.5, CFAP95, LRRC46, TCF7, THAP12P5, NACA4P, IL18BP, RP11-61F5.1, RP11-517P14.7, CRYGD, FBXO40, NDUFB4P11, RP11-574M7.2, RP11-267M23.7, KATNBL1P2, RP11-505K1.1, HSPD1P8, AKR1B10P2, RAB23, RP5-1107A17.2,
MT-ND3, AC009313.2, RP11-388E23.4, ACTN3, HORMAD2, RP11-59D5__B.3, PRMT8, AC008850.3, CCDC63, RP5-1097F14.1, FBXO47, TNR, RP11-307L3.2, RP11-378G13.2, MYLK3, DRC10, STX18, UCMA, NPM1P8, POU5F1P6, TRPC7, HOOK1, NLRP11, PYY, PHYHIPL,
CLEC2B, RP11-492I2.1, UBE2V2P2, SLC5A12, RIMS2, AC079753.4, SUMO2, CETN2, UNC93B6, MT-CYB, HTR3B, AKIP1, KDSR, SCN1A, RPL7AP14, POU3F1, RPLP0P2, AC138517.6, CCDC60, RP11-415K20.1, CYLC2, PRICKLE4, CDV3P1, NPM1P46, DRD4,
KRT18P50, GPX6, DNAH8, OR6M2P, ZMYM3, GATC, HSBP1, AC007325.2, YAF2, EIF5AL1, SLC22A8, UBALD2, DCSTAMP, PMP2, UBE2FP3, CYP4F3, KLHL3, BORCS7-ASMT, TXN, MCMDC2, GUCY2F, CSMD3, CFAP90, PNKDP1, FKBP1C,
EDA2R, RP11-472B18.1, TXNDC2, RP11-219I21.1, RNF208, ALOX15, NOVA1, ZNF19, ABHD15, RP11-307P22.1, TPGS2, ADIPOQ, RNF181, RPL12P38, ZNF66, ARLN, HEATR4, KLK2, FAM180B, PLEKHG4B, GPC2, CYP2T1P, RPL24P7, MRPL48, TMPRSS4,
MUCL1, CSMD1, RP11-467J12.4, RP11-90D4.4, PNPLA4, PDP2, CCDC74A, LZTFL1, FAM216B, ANKEF1, SLC17A4, PTGDS, CABP1, PARP11, SLCO1A2, CD180, ACKR2, ANKLE1, PNLIPRP1, GABRA1, TNIP3, C10orf53, SUB1, MB, TMOD2,
RP11-690G19.4, INKA2, PRM3, NECAB1, SLC44A3-AS1, ZNF280C, CAMKK2, CLYBL, AC079248.1, ZNF660, IFT81, SLC37A3, AK9, PRKCB, SSX2B, IL17D, PDE6G, TUBA4B, CCT6B, RP11-722G7.1, POU2F1, UQCC4, GDF6, KMO, SLC1A1
